NANOGP8 (Nanog homeobox retrogene P8)
Homo sapiens, ChEA3 tissue library, upper GI

Content: genes co-expressed with the factor in samples of this tissue

Co-expressed genes (300):
RP11-589M2.1, CTD-2571E19.3, CRYBA1, FAM90A20, CTD-2293H3.3, OR4C16, CTD-3236F5.1, RP11-57A19.4, RP11-90K18.1, RP5-1147A1.2, RP11-357J22.1, OR2AE1, SUMO2P2, NEFLP1, PRNT, CTD-2033D24.2, OFD1P5Y, MTND5P33, MEMO1P4, RP11-536P16.2, KHDC1P1, TRIM51G, HSFY6P, RP4-614C10.4, RP11-261B23.1,
POU1F1, RBMY1KP, DNAJB8, AF238378.7, RP11-781M16.1, OR4D11, SOFU1, SLC66A2P1, RP11-813N20.2, MTND6P33, RP11-108M11.3, C1DP4, MBL2, GPHB5, VDAC1P11, SAMD11P1, SLC9B1P4, WBP2P1, UNCX, OR2AT2P, RP1-106C24.1, RP11-787D11.1, RP5-1003J2.4, HAUS4P1, RP11-431K24.2,
HSPA8P15, OR10Q2P, KCNS1, LL0XNC01-221F2.2, KRT18P38, RP11-356C4.6, CST9, HIGD1C, RP11-414H17.2, RP6-29D12.3, MTRNR2L9, FMO8P, RPL23AP70, RP4-717I23.2, RP11-284L19.1, AC018717.2, PRPS1L1, SLC25A47, RPL31P50, RP11-487I5.4, RP11-876N24.1, CTC-575C13.4, RPS26P55, BRCC3P1, RP11-72K17.1,
DPPA2P2, AC024162.2, RP11-294C11.9, KRT17P8, RPL17P40, RP11-283C24.2, RP11-731D1.3, TRAJ30, RP11-129B9.2, RP11-511I11.2, IFITM5, RP11-467I20.5, CYP4A43P, CTB-133G6.1, CTD-2542C24.9, RP13-128O4.3, RP11-346E8.1, SEPTIN10P1, RP11-159H20.3, DSPP, RP11-14I2.2, ZNF415P1, HNRNPA1P30, TRGJP, IGSF23,
AC010184.1, AC092664.1, ENPP7P6, RP11-345I18.4, NCSTNP1, ZNF33BP1, RP3-393E18.3, RP11-359B20.1, AJ239318.1, THUMPD3P1, CDCP2, OR13E1P, RP11-549B18.3, CTD-2535P7.1, RNF133, RP11-269G24.7, OR2L6P, PDIA3P2, ACTL7B, IGKV1D-22, USP9YP5, RPL23P4, IL17REL, RP4-575N6.2, SAP18P1,
EIF2AP4, RP11-972P1.8, AC094019.4, OR10J6P, CTD-2522B17.8, RP11-351O1.4, RP11-350D23.4, CTB-179I1.3, NDUFB4P9, RP11-155G15.3, AC017035.2, A3GALT2, MTND4P14, RP11-750I4.2, RP11-15P13.1, ZBTB16, EGLN3P1, RP11-200A13.1, CTHRC1P1, OSTCP8, BPIFA4P, SMTNL1, GCSHP4, TGIF2P1, RP1-93L7.4,
CICP23, RP11-810D13.1, PGAM1P7, GGTLC1, BP-2171C21.6, RP11-537E18.1, RP4-607J2.1, KATNBL1P1, PRPF38AP2, RP11-697E2.10, RP11-149F8.4, SDR42E1P5, TRAV18, PRDX3P4, RP11-670E13.3, RP11-863N1.4, OR4Q3, GS1-259H13.7, RP11-9E13.4, AC003080.4, SNRPGP4, RP4-620E11.4, RP4-654H19.2, RP11-521A24.1, OR10J8P,
RP11-475E11.2, CTA-313A17.5, RP11-416N13.1, OR10AD1, OR2A15P, OR1C1, MTRNR2L2, IGHV3-60, C21orf140, TAS2R5, RP11-187E13.3, USF1P1, AC016292.3, RPL23AP84, PRAMEF5, RP11-478C6.1, RP11-216L13.16, CTF2P, NLRP9, PHB1P6, KRTAP5-1, TRAV12-1, COX6B1P6, HMGN1P17, CH17-333M13.1,
FP325331.1, AQP7P1, NANOGP4, DPPA3P1, AC255093.2, AWAT1, CTC-490E21.13, RP11-492L8.1, RP11-1236K1.8, RBMXL2, H3P26, KNOP1P2, PCDHGA4, ZKSCAN7P1, HMGB1P14, RP11-115P21.1, RP11-193I22.2, MESTP1, MTND4LP13, RP13-36G14.3, RP11-927P21.8, PAICSP5, RP1-302D9.5, RP11-156P1.2, MPPE1P1,
CCNL2P1, RP1-138B7.6, TMEM185AP1, RP11-844P9.4, CHCHD4P5, BRWD1P2, TBC1D28, POU5F1P4, RP11-617O8.1, RP11-688H10.1, RP11-548K12.10, RP11-474L23.3, YBX1P4, GTF2A1L, CHCHD4P2, COPS8P2, SULT1C2P2, OR2AJ1, TFDP3, HMGB1P44, ATP6V1G1P4, PSMC1P8, RP11-245G13.1, UBE2CP3, RP5-1073F15.1,
RP11-322D14.1, FAM86MP, IL5, LRIT1, TNRC18P1, RP11-20I23.1, ASNSP3, AF121897.4, NANOGP5, TRIM51DP, NDUFAF4P4, RP11-49K24.9, RP11-613M5.1, NECAP1P2, RP4-562J12.1, PFN1P12, RP11-231C14.5, CTD-2128F4.1, RPL31P15, STPG3, YBX1P8, AL137164.1, RP1-261G23.4, VPS26AP1, TPM3P1,
AC121251.1, CCDC69, RPS15AP27, AKIRIN1P1, RNF148, CTD-2550O8.5, RP11-177N22.2, AC024067.1, AC005033.6, RNF138P1, RP3-340H11.2, FKBP5, RP11-256K9.1, CTC-370J7.1, RP5-930J4.5, NIBAN1, GS1-165B14.2, MTCO1P8, RSPH6A, RP11-277J24.1, EEF1DP8, RP11-576N17.3, AC130360.7, OR7E117P, OR52U1P
